Organism: Schizosaccharomyces pombe
Source: PomBase single-locus phenotype annotations

Genes whose perturbation gives this phenotype (1):
- dss1 (proteasome regulatory particle lid subunit Dss1): dss1delta (deletion, microscopy) PMID:16149916

Phenotype: normal proteasome localization
A cellular process phenotype observed in the vegetative growth phase of the life cycle in which proteasome localization is normal (i.e. indistinguishable from wild type).
Identifier: FYPO:0004504
Synonyms: normal proteasome localisation; normal proteasome localization during vegetative growth
Parent terms: is a normal cellular process during vegetative growth
